Structure: M.vrpaaaa
Species: Caenorhabditis elegans
Database: Alliance of Genome Resources curated wild-type expression
Description: post-embryonic cell of pedigree M.vrpaaaa
Identifier: WBbt:0007199
Parent terms: is a post-embryonic cell

Genes expressed here (1):
- sem-2 (Transcription factor sem-2): (Nematoda Life Stage, in situ reporter) PMID:21307099
